# PMC5272809 F1

Organism: Homo sapiens
Source: Enrichr library PFOCR Pathways 2023
Set type: genes read from a pathway figure of a published paper
Resource: https://pfocr.wikipathways.org/

Genes (9):
ADSL, ADSS2, APRT, ATIC, GARS1, GART, GMPS, PAICS, PPAT

Study: PMC5272809
